Organism: Danio rerio
Source: Alliance of Genome Resources curated wild-type expression
Aspect: zebrafish anatomy

Genes expressed here (6):
- gad1b (glutamate decarboxylase 1b): (Adult, RNA in situ) PMID:19673006
- id2a (inhibitor of DNA binding 2a): (Adult, RNA in situ) PMID:26107416
- mir219.1: (Adult, RNA in situ) PMID:17711588
- pcdh19 (protocadherin 19): (Adult, RNA in situ) PMID:25612302
- pink1 (PTEN induced kinase 1): (Adult, immunohistochemistry) PMID:20600915
- zbtb18 (zinc finger and BTB domain containing 18): (Adult, RNA in situ) PMID:26107416

Structure: parvocellular superficial pretectal nucleus
Diencephalic nucleus that is part of the superficial pretectum. From Neuroanatomy of the Zebrafish Brain.
Identifier: ZFA:0000406
Synonyms: parvocellular superficial pretectal nuclei
Parent terms: is a diencephalic nucleus; part of superficial pretectum
